Relations of Homo sapiens CARNS1 in curated interaction databases, through Pathway Commons

CARNS1 interacts with APBB1 (IntAct) [PMID 24284412]; HNRNPH1 (BioGRID) [PMID 26760575]; PRNP (IntAct/BioGRID) [PMID 29791485]; TRIP12 (IntAct/BioGRID/HPRD) [PMID 12421765].